Organism: Mus musculus
Source: Alliance of Genome Resources curated wild-type expression (part 3 of 3)
Aspect: anatomical structure
Further genes annotated only to more specific terms: 3689

Genes expressed here, continued:
- Efcab14: (TS28, knock-in reporter) PMID:24194600
- Onecut1: (TS21, RNA in situ) PMID:15618518
- Rbp4: (TS28, knock-in reporter) PMID:24194600
- Tnpo2: (TS28, knock-in reporter) PMID:24194600
- Hsd17b11: (TS28, knock-in reporter) PMID:24194600
- Arpc5l: (TS28, knock-in reporter) PMID:24194600
- Nrp1: (TS24, immunohistochemistry) PMID:8748368; (TS24, RNA in situ) PMID:8748368; 2 more
- Steap2: (TS28, knock-in reporter) PMID:24194600
- Ndrg4: (TS28, knock-in reporter) PMID:24194600; (TS24, RNA in situ) PMID:15226823
- Tbkbp1: (TS28, knock-in reporter) PMID:24194600
- Myt1l (myelin transcription factor 1-like): (TS21, RNA in situ) PMID:15618518
- Lhx2: (TS21, RNA in situ) PMID:15618518
- Zdhhc23: (TS28, knock-in reporter) PMID:24194600
- Ccnd2: (TS28, knock-in reporter) PMID:24194600
- Fnta: (TS28, knock-in reporter) PMID:24194600
- Chst8: (TS28, knock-in reporter) PMID:24194600
- Sgpl1: (TS28, knock-in reporter) PMID:24194600
- Bach1: (TS28, knock-in reporter) PMID:24194600
- Rassf8: (TS28, knock-in reporter) PMID:24194600
- Cmklr2: (TS28, knock-in reporter) PMID:24194600
- Dapk1: (TS28, knock-in reporter) PMID:24194600
- Sema3f: (TS28, knock-in reporter) PMID:24194600
- Trim27: (TS21, RNA in situ) PMID:15618518
- Tcf3: (TS21, RNA in situ) PMID:15618518
- Tnfrsf1a: (TS28, knock-in reporter) PMID:24194600
- Plxna3: (TS22, RNA in situ) PMID:15661641
- Dcaf10: (TS28, knock-in reporter) PMID:24194600
- Cebpg (CCAAT/enhancer binding protein gamma): (TS21, RNA in situ) PMID:15618518
- Ablim1: (TS21, RNA in situ) PMID:15618518
- Kcnb1: (TS28, knock-in reporter) PMID:24194600
- Tmem222: (TS28, knock-in reporter) PMID:24194600
- Sipa1l1: (TS28, knock-in reporter) PMID:24194600
- Mapk11: (TS28, knock-in reporter) PMID:24194600
- Ahi1: (TS24, immunohistochemistry) PMID:18785627
- Atoh7: (TS21, RNA in situ) PMID:15618518
- Cux1: (TS21, RNA in situ) PMID:15618518
- Hoxb1: (TS21, RNA in situ) PMID:15618518
- Rer1 (retention in endoplasmic reticulum sorting receptor 1): (TS28, knock-in reporter) PMID:24194600
- Nub1: (TS28, knock-in reporter) PMID:24194600
- Plxna2: (TS22, RNA in situ) PMID:15661641
- Dnajc9: (TS28, knock-in reporter) PMID:24194600
- Brpf1: (TS21, RNA in situ) PMID:15618518
- Pfkfb4: (TS28, knock-in reporter) PMID:24194600
- Junb: (TS28, knock-in reporter) PMID:24194600
- Ovol1: (TS28, knock-in reporter) PMID:24194600
- Lhx6: (TS21, RNA in situ) PMID:15618518
- Rps6kl1: (TS28, knock-in reporter) PMID:24194600
- Preb: (TS21, RNA in situ) PMID:15618518
- Rfx3 (regulatory factor X, 3 (influences HLA class II expression)): (TS21, RNA in situ) PMID:15618518
- Nfil3: (TS28, knock-in reporter) PMID:24194600
- Fdxacb1: (TS28, knock-in reporter) PMID:24194600
- Kdm8: (TS28, knock-in reporter) PMID:24194600
- Ric8b: (TS28, knock-in reporter) PMID:24194600
- Gfpt1: (TS28, knock-in reporter) PMID:24194600
- Elfn1: (TS28, knock-in reporter) PMID:24194600
- Furin: (TS28, knock-in reporter) PMID:24194600
- C1qtnf7: (TS28, knock-in reporter) PMID:24194600
- Snx27: (TS28, knock-in reporter) PMID:24194600
- Bmi1: (TS28, knock-in reporter) PMID:24194600
- Dlx5: (TS21, RNA in situ) PMID:15618518
- Slc4a10: (TS28, knock-in reporter) PMID:24194600; (TS23, RNA in situ) PMID:21267068
- Zfp326: (TS21, RNA in situ) PMID:15618518
- Lin28b: (TS28, knock-in reporter) PMID:24194600
- Irx1: (TS28, knock-in reporter) PMID:24194600; (TS21, RNA in situ) PMID:15618518
- Bhlhe22: (TS24, RNA in situ) PMID:14643684
- Eif1b: (TS28, knock-in reporter) PMID:24194600
- Rnaset2b: (TS28, knock-in reporter) PMID:24194600
- Shox2: (TS21, RNA in situ) PMID:15618518
- Dnajc14: (TS28, knock-in reporter) PMID:24194600
- Vamp8: (TS28, knock-in reporter) PMID:24194600
- Cavin3: (TS28, knock-in reporter) PMID:24194600
- Ctcf: (TS21, RNA in situ) PMID:15618518
- Zeb1 (zinc finger E-box binding homeobox 1): (TS23, immunohistochemistry) PMID:18192284
- Numa1: (TS23, RNA in situ) PMID:21267068
- Adora1: (TS28, knock-in reporter) PMID:24194600
- Fstl3: (TS28, knock-in reporter) PMID:24194600
- Sox4 (SRY (sex determining region Y)-box 4): (TS21, RNA in situ) PMID:15618518
- Tnip1: (TS28, knock-in reporter) PMID:24194600
- Mmd2: (TS23, RNA in situ) PMID:21267068
- Hes3: (TS21, RNA in situ) PMID:15618518
- Eml2: (TS28, knock-in reporter) PMID:24194600
- Col1a2: (TS28, knock-in reporter) PMID:24194600
- Adcy1 (adenylate cyclase 1): (TS23, RNA in situ) PMID:15844169; (TS28, knock-in reporter) PMID:24194600
- Fbxl21: (TS28, knock-in reporter) PMID:24194600
- Lmo4 (LIM domain only 4): (TS21, RNA in situ) PMID:15618518
- Wdr12: (TS28, knock-in reporter) PMID:24194600
- Marchf3: (TS28, knock-in reporter) PMID:24194600
- Pdlim4: (TS21, RNA in situ) PMID:15618518
- Acsl5: (TS28, knock-in reporter) PMID:24194600
- Gfod1: (TS28, knock-in reporter) PMID:24194600
- Sh3tc2: (TS28, knock-in reporter) PMID:24194600
- Cnp: (TS28, knock-in reporter) PMID:24194600
- Ggnbp2: (TS21, RNA in situ) PMID:15618518
- Pfdn6 (prefoldin subunit 6): (TS28, knock-in reporter) PMID:24194600
- Kbtbd4: (TS23, RNA in situ) PMID:21267068
- Mtmr3: (TS28, knock-in reporter) PMID:24194600
- Trappc2b: (TS28, knock-in reporter) PMID:24194600
- Kitl: (TS24, RNA in situ) PMID:15226823
- Actr5: (TS28, knock-in reporter) PMID:24194600
- Jtb: (TS28, knock-in reporter) PMID:24194600
- Kdm5b: (TS21, RNA in situ) PMID:15618518
- Rlbp1: (TS28, knock-in reporter) PMID:24194600
- Lypla1: (TS28, knock-in reporter) PMID:24194600
- Cdh4 (cadherin 4): (TS28, knock-in reporter) PMID:24194600
- Sncb: (TS28, knock-in reporter) PMID:24194600
- Zhx3 (zinc fingers and homeoboxes 3): (TS28, knock-in reporter) PMID:24194600
- Kcnab3: (TS28, knock-in reporter) PMID:24194600
- Ash2l (ASH2 like histone lysine methyltransferase complex subunit): (TS28, knock-in reporter) PMID:24194600
- Nek7: (TS28, knock-in reporter) PMID:24194600
- Foxa1: (TS21, RNA in situ) PMID:15618518
- Dbn1 (drebrin 1): (TS28, knock-in reporter) PMID:24194600
- Tmem119: (TS28, knock-in reporter) PMID:24194600
- Parp11: (TS28, knock-in reporter) PMID:24194600
- Rpl7l1 (ribosomal protein L7-like 1): (TS28, knock-in reporter) PMID:24194600
- Prkcq (protein kinase C, theta): (TS28, knock-in reporter) PMID:24194600
- Chrac1: (TS28, knock-in reporter) PMID:24194600
- Polr2h: (TS28, knock-in reporter) PMID:24194600
- Bambi: (TS28, knock-in reporter) PMID:24194600
- Ntmt1: (TS21, RNA in situ) PMID:39349721
- Usp22: (TS28, knock-in reporter) PMID:24194600
- Evx2: (TS21, RNA in situ) PMID:15618518
- Alg14: (TS28, knock-in reporter) PMID:24194600
- Adam17 (a disintegrin and metallopeptidase domain 17): (TS28, RNA in situ) PMID:11032903
- Hmg20a (high mobility group 20A): (TS21, RNA in situ) PMID:15618518
- Ptms: (TS28, knock-in reporter) PMID:24194600
- Ctnnbip1: (TS28, knock-in reporter) PMID:24194600
- Uts2b: (TS28, knock-in reporter) PMID:24194600
- Rfx7: (TS28, knock-in reporter) PMID:24194600
- Epb41l1 (erythrocyte membrane protein band 4.1 like 1): (TS28, knock-in reporter) PMID:24194600
- Dpf3 (double PHD fingers 3): (TS21, RNA in situ) PMID:15618518
- Fgf22: (TS28, knock-in reporter) PMID:24194600
- Zdhhc24: (TS28, knock-in reporter) PMID:24194600
- Rnf34: (TS21, RNA in situ) PMID:15618518
- Panx2: (TS28, knock-in reporter) PMID:24194600
- Elmod1: (TS28, knock-in reporter) PMID:24194600
- Rgmb: (TS26, RNA in situ) PMID:14678836
- Apof: (TS28, knock-in reporter) PMID:24194600
- Mettl28: (TS28, knock-in reporter) PMID:24194600
- Rnf4: (TS21, RNA in situ) PMID:15618518
- Pptc7: (TS28, knock-in reporter) PMID:24194600
- Fbxo41: (TS28, knock-in reporter) PMID:24194600
- Dnaja1: (TS28, knock-in reporter) PMID:24194600
- Six4: (TS21, RNA in situ) PMID:15618518
- Cacna1b: (TS28, knock-in reporter) PMID:24194600
- Macir (macrophage immunometabolism regulator): (TS28, knock-in reporter) PMID:24194600
- Nagk: (TS28, knock-in reporter) PMID:24194600
- Mef2d: (TS21, RNA in situ) PMID:15618518
- Vps37d: (TS28, knock-in reporter) PMID:24194600
- Arhgap23: (TS28, knock-in reporter) PMID:24194600
- Sirpa: (TS28, knock-in reporter) PMID:24194600
- Mef2b: (TS28, knock-in reporter) PMID:24194600; (TS21, RNA in situ) PMID:15618518
- Btf3: (TS21, RNA in situ) PMID:15618518
- Gosr2 (golgi SNAP receptor complex member 2): (TS28, knock-in reporter) PMID:24194600
- Tpcn1: (TS28, knock-in reporter) PMID:24194600
- Chrna7: (TS28, knock-in reporter) PMID:24194600
- Id2: (TS21, RNA in situ) PMID:15618518
- Stx16 (syntaxin 16): (TS28, knock-in reporter) PMID:24194600
- Lrrcc1: (TS28, knock-in reporter) PMID:24194600
- Usp3: (TS28, knock-in reporter) PMID:24194600
- Dnajc7: (TS28, knock-in reporter) PMID:24194600
- Sema4d: (TS28, knock-in reporter) PMID:24194600
- Rhbdf1: (TS28, knock-in reporter) PMID:24194600
- Zfp536: (TS21, RNA in situ) PMID:15618518; (TS28, knock-in reporter) PMID:24194600
- Alg11: (TS28, knock-in reporter) PMID:24194600
- Comt: (TS28, knock-in reporter) PMID:24194600
- Fzd4 (frizzled class receptor 4): (TS28, knock-in reporter) PMID:24194600
- Ptch2: (TS28, knock-in reporter) PMID:24194600
- Emc10: (TS28, knock-in reporter) PMID:24194600
- Prune1 (prune exopolyphosphatase): (TS28, knock-in reporter) PMID:24194600
- Sox10: (TS28, knock-in reporter) PMID:24194600
- Nrsn1: (TS28, knock-in reporter) PMID:24194600; (TS23, RNA in situ) PMID:21267068
- Hoxb6: (TS21, RNA in situ) PMID:15618518
- Dclk2: (TS22, RNA in situ) PMID:18075264
- Mbd6: (TS28, knock-in reporter) PMID:24194600
- Mfsd8: (TS28, knock-in reporter) PMID:24194600
- Ccdc33: (TS28, knock-in reporter) PMID:24194600
- Pax9: (TS21, RNA in situ) PMID:15618518
- Dhx16: (TS28, knock-in reporter) PMID:24194600
- Lrrfip1: (TS28, knock-in reporter) PMID:24194600
- Leprotl1: (TS28, knock-in reporter) PMID:24194600
- Gkap1: (TS28, knock-in reporter) PMID:24194600
- Nrn1l: (TS28, knock-in reporter) PMID:24194600
- Slc30a7: (TS21, RNA in situ) PMID:15618518
- Syne3: (TS28, knock-in reporter) PMID:24194600
- Lrfn3: (TS28, knock-in reporter) PMID:24194600
- AI837181: (TS28, knock-in reporter) PMID:24194600
- Tmem106b (transmembrane protein 106B): (TS28, knock-in reporter) PMID:24194600
- Ppp6r2: (TS28, knock-in reporter) PMID:24194600
- Rapgef1: (TS28, knock-in reporter) PMID:24194600
- Fscn1: (TS28, knock-in reporter) PMID:24194600; (TS24, RNA in situ) PMID:15465486
- N4bp3: (TS28, knock-in reporter) PMID:24194600
- Ppat (phosphoribosyl pyrophosphate amidotransferase): (TS23, RNA in situ) PMID:21267068
- Mob2: (TS28, knock-in reporter) PMID:24194600
- Xlr3a: (TS22, RT-PCR) PMID:15908953
- Atrip: (TS28, knock-in reporter) PMID:24194600
- Pou2f1: (TS21, RNA in situ) PMID:15618518
- Fjx1 (four jointed box 1): (TS28, knock-in reporter) PMID:24194600
- Atp1a3: (TS28, knock-in reporter) PMID:24194600
- Cldn13: (TS28, knock-in reporter) PMID:24194600
- Hnf4g: (TS21, RNA in situ) PMID:15618518
- Plagl2: (TS21, RNA in situ) PMID:15618518
- Zfp524: (TS21, RNA in situ) PMID:15618518
- Fastkd5: (TS23, RNA in situ) PMID:21267068; (TS28, knock-in reporter) PMID:24194600
- Slc9d1 (solute carrier family 9 member D1): (TS28, knock-in reporter) PMID:24194600
- Foxa2: (TS21, RNA in situ) PMID:15618518
- Ptcd3: (TS28, knock-in reporter) PMID:24194600
- Zfhx3: (TS21, RNA in situ) PMID:15618518
- Phf24: (TS28, knock-in reporter) PMID:24194600
- Pard3: (TS28, knock-in reporter) PMID:24194600
- Smarcd2: (TS21, RNA in situ) PMID:15618518; (TS28, knock-in reporter) PMID:24194600
- Ajap1: (TS28, knock-in reporter) PMID:24194600
- Lima1: (TS28, knock-in reporter) PMID:24194600
- Rasa3: (TS28, knock-in reporter) PMID:24194600
- Bace1: (TS28, RNA in situ) PMID:11032903
- Atf2: (TS21, RNA in situ) PMID:15618518; (TS28, knock-in reporter) PMID:24194600
- Dpf1: (TS28, knock-in reporter) PMID:24194600; (TS21, RNA in situ) PMID:15618518
- Mycl: (TS21, RNA in situ) PMID:15618518
- Myc: (TS21, RNA in situ) PMID:15618518
- Nid2: (TS28, knock-in reporter) PMID:24194600
- Ints12: (TS28, knock-in reporter) PMID:24194600
- Zic4: (TS21, RNA in situ) PMID:15618518
- Lrrc49: (TS28, knock-in reporter) PMID:24194600
- Il6st: (TS28, knock-in reporter) PMID:24194600
- Hoxd8: (TS21, RNA in situ) PMID:15618518
- Sprr1b: (TS28, knock-in reporter) PMID:24194600
- Adcyap1: (TS28, knock-in reporter) PMID:25071457
- Msx1: (TS21, RNA in situ) PMID:15618518
- Psen1: (TS28, knock-in reporter) PMID:24194600
- Thsd7a: (TS28, knock-in reporter) PMID:24194600
- C9orf72: (TS28, knock-in reporter) PMID:24194600
- Chpt1: (TS28, knock-in reporter) PMID:24194600
- Il6ra: (TS28, knock-in reporter) PMID:24194600
- Cttn: (TS21, RNA in situ) PMID:15618518; (TS28, knock-in reporter) PMID:24194600
- Rnf220: (TS21, RNA in situ) PMID:15618518
- Per1: (TS21, RNA in situ) PMID:15618518
- Mesp1: (TS21, RNA in situ) PMID:15618518
- Iqub: (TS28, knock-in reporter) PMID:24194600
- Fzd2: (TS28, knock-in reporter) PMID:24194600
- Arid1a: (TS21, RNA in situ) PMID:15618518
- Arl15: (TS28, knock-in reporter) PMID:24194600
- Idh2: (TS28, knock-in reporter) PMID:24194600
- Dlx6 (distal-less homeobox 6): (TS21, RNA in situ) PMID:15618518
- Foxp2: (TS23, RNA in situ) PMID:21267068
- Nudt14: (TS28, knock-in reporter) PMID:24194600
- Rnf10: (TS28, knock-in reporter) PMID:24194600
- C1qb: (TS28, knock-in reporter) PMID:24194600
- Trit1: (TS28, knock-in reporter) PMID:24194600
- Tmem184b: (TS28, knock-in reporter) PMID:24194600
- Nisch (nischarin): (TS28, knock-in reporter) PMID:24194600
- Esrra: (TS28, knock-in reporter) PMID:24194600; (TS21, RNA in situ) PMID:15618518
- Tacc2: (TS21, RNA in situ) PMID:15618518
- Isl1: (TS21, RNA in situ) PMID:15618518
- Akap10: (TS28, knock-in reporter) PMID:24194600
- Naxe: (TS28, knock-in reporter) PMID:24194600
- Rdx (radixin): (TS28, knock-in reporter) PMID:24194600
- Neurl1b: (TS27, RNA in situ) PMID:19723503
- Nkx2-9: (TS21, RNA in situ) PMID:15618518
- Ccdc92: (TS28, knock-in reporter) PMID:24194600
- Tcf7l1: (TS21, RNA in situ) PMID:15618518
- Runx1: (TS21, RNA in situ) PMID:15618518
- Map3k7: (TS28, knock-in reporter) PMID:24194600
- Dll1: (TS23, RNA in situ) PMID:21267068
- Adck2 (aarF domain containing kinase 2): (TS28, knock-in reporter) PMID:24194600
- Ntaq1: (TS28, knock-in reporter) PMID:24194600
- Slc41a1: (TS28, knock-in reporter) PMID:24194600
- Rab36: (TS28, knock-in reporter) PMID:24194600
- Trim39: (TS28, knock-in reporter) PMID:24194600
- Pax3: (TS21, RNA in situ) PMID:15618518
- Brap: (TS21, RNA in situ) PMID:15618518
- Nhlh1: (TS21, RNA in situ) PMID:15618518
- Cfap68: (TS28, knock-in reporter) PMID:24194600
- Dnaja4: (TS28, knock-in reporter) PMID:24194600
- Phf21a: (TS21, RNA in situ) PMID:15618518
- Postn: (TS28, knock-in reporter) PMID:24194600
- Gpank1: (TS28, knock-in reporter) PMID:24194600
- Foxred2: (TS28, knock-in reporter) PMID:24194600
- Trim3: (TS28, knock-in reporter) PMID:24194600
- Nr1h3: (TS21, RNA in situ) PMID:15618518
- Tatdn2: (TS28, knock-in reporter) PMID:24194600
- Coq8b: (TS28, knock-in reporter) PMID:24194600
- Hinfp: (TS21, RNA in situ) PMID:15618518
- Cpne4: (TS23, RNA in situ) PMID:21267068
- Rere: (TS21, RNA in situ) PMID:15618518
- Cmtr2: (TS28, knock-in reporter) PMID:24194600
- Tbc1d24: (TS28, knock-in reporter) PMID:24194600
- Zfp773: (TS21, RNA in situ) PMID:15618518
- Por: (TS21, RNA in situ) PMID:10633870
- Atf4: (TS21, RNA in situ) PMID:15618518
- Snx3: (TS28, knock-in reporter) PMID:24194600
- Rrp8: (TS28, knock-in reporter) PMID:24194600
- Smoc1: (TS28, knock-in reporter) PMID:24194600
- Nr2e1 (nuclear receptor subfamily 2, group E, member 1): (TS21, RNA in situ) PMID:15618518
- Gprc5b: (TS28, knock-in reporter) PMID:24194600
- Socs1: (TS28, knock-in reporter) PMID:24194600
- Nsun5: (TS28, knock-in reporter) PMID:24194600
- Glis1: (TS21, RNA in situ) PMID:15618518
- Prkaa2: (TS28, knock-in reporter) PMID:24194600
- Mapkbp1: (TS28, knock-in reporter) PMID:24194600
- Prom2: (TS28, knock-in reporter) PMID:24194600
- Ipo8: (TS28, knock-in reporter) PMID:24194600
- Fblim1 (filamin binding LIM protein 1): (TS21, RNA in situ) PMID:15618518
- Ciao1 (cytosolic iron-sulfur protein assembly 1): (TS21, RNA in situ) PMID:15618518
- Epas1: (TS28, knock-in reporter) PMID:24194600
- Zxdc (ZXD family zinc finger C): (TS21, RNA in situ) PMID:15618518
- Adipor1: (TS28, knock-in reporter) PMID:24194600
- Ndrg3: (TS21, RNA in situ) PMID:15618518
- Mybl2: (TS21, RNA in situ) PMID:15618518
- Prelp: (TS28, knock-in reporter) PMID:24194600
- Inpp5e: (TS28, knock-in reporter) PMID:24194600
- Efemp1: (TS28, knock-in reporter) PMID:24194600
- Dhx40: (TS28, knock-in reporter) PMID:24194600
- Ube2o (ubiquitin-conjugating enzyme E2O): (TS28, knock-in reporter) PMID:24194600
- Osbpl6: (TS23, RNA in situ) PMID:21267068
- Rtn4: (TS21, RNA in situ) PMID:15618518
- Tmem97: (TS28, knock-in reporter) PMID:24194600
- Rasa1: (TS28, knock-in reporter) PMID:24194600
- Gclm: (TS24, RNA in situ) PMID:11933164
- Cacnb2: (TS28, knock-in reporter) PMID:24194600
- Rnf25: (TS28, knock-in reporter) PMID:24194600
- Tmem151b (transmembrane protein 151B): (TS28, knock-in reporter) PMID:24194600
- Rab11fip5: (TS28, knock-in reporter) PMID:24194600
- Bcl11b: (TS21, RNA in situ) PMID:15618518
- Atf5: (TS21, RNA in situ) PMID:15618518
- Dock11: (TS28, knock-in reporter) PMID:24194600
- Adgrb2: (TS28, knock-in reporter) PMID:24194600
- Cnppd1: (TS28, knock-in reporter) PMID:24194600
- Arf1: (TS28, knock-in reporter) PMID:24194600
- Ubxn2a: (TS28, knock-in reporter) PMID:24194600
- Nup37: (TS28, knock-in reporter) PMID:24194600
- Emg1: (TS28, knock-in reporter) PMID:24194600
- Rab34: (TS28, knock-in reporter) PMID:24194600
- Nt5c: (TS28, knock-in reporter) PMID:24194600
- Lef1: (TS28, knock-in reporter) PMID:24194600
- Ncoa7: (TS28, knock-in reporter) PMID:24194600
- Tfec: (TS21, RNA in situ) PMID:15618518; (TS28, knock-in reporter) PMID:24194600
- Arhgap33 (Rho GTPase activating protein 33): (TS28, knock-in reporter) PMID:24194600
- Mxd3: (TS21, RNA in situ) PMID:15618518
- Dnajc15: (TS28, knock-in reporter) PMID:24194600
- Wtip: (TS28, knock-in reporter) PMID:24194600
- Disc1: (TS22, immunohistochemistry) PMID:15381924
- Xlr4b: (TS22, RT-PCR) PMID:15908953
- Nkx2-2: (TS21, RNA in situ) PMID:15618518
- Rbm34: (TS28, knock-in reporter) PMID:24194600
- Rarb: (TS21, RNA in situ) PMID:15618518
- Podxl: (TS26, RNA in situ) PMID:15661640
- Hey1: (TS21, RNA in situ) PMID:15618518
- Shh: (TS28, knock-in reporter) PMID:24194600
- Cux2: (TS21, RNA in situ) PMID:15618518
- Penk: (TS26, RNA in situ) PMID:9876181
- Ica1: (TS28, knock-in reporter) PMID:24194600
- Tomm6: (TS28, knock-in reporter) PMID:24194600; (TS21, RNA in situ) PMID:15618518
- Hhex: (TS21, RNA in situ) PMID:15618518
- Peg3: (TS21, RNA in situ) PMID:15618518
- Cdh22: (TS22, RNA in situ) PMID:10398531
- Slc43a3: (TS28, knock-in reporter) PMID:24194600
- Atg3: (TS28, knock-in reporter) PMID:24194600
- Stxbp5l: (TS28, knock-in reporter) PMID:24194600
- Cdca5: (TS28, knock-in reporter) PMID:24194600
- Dlg5: (TS28, knock-in reporter) PMID:24194600
- Mecom: (TS21, RNA in situ) PMID:15618518
- Il15: (TS28, knock-in reporter) PMID:24194600
- Slc35b4 (solute carrier family 35, member B4): (TS28, knock-in reporter) PMID:24194600
- Hdac1: (TS21, immunohistochemistry) PMID:18651664
- Adamts4: (TS28, knock-in reporter) PMID:24194600
- Eif2b1: (TS23, RNA in situ) PMID:21267068
- Atg13: (TS28, knock-in reporter) PMID:24194600
- Rad1: (TS28, knock-in reporter) PMID:24194600
- Acsm2 (acyl-CoA synthetase medium-chain family member 2): (TS28, knock-in reporter) PMID:24194600
- Aopep: (TS28, knock-in reporter) PMID:24194600
- Mid1ip1: (TS28, knock-in reporter) PMID:24194600
- Baiap2 (brain-specific angiogenesis inhibitor 1-associated protein 2): (TS28, knock-in reporter) PMID:24194600
- Plxnc1: (TS22, RNA in situ) PMID:15661641
- Cyp7b1: (TS28, knock-in reporter) PMID:24194600
- Nsf: (TS28, knock-in reporter) PMID:24194600
- Galnt17: (TS28, knock-in reporter) PMID:24194600
- Cacng2: (TS28, knock-in reporter) PMID:24194600
- Sumf1: (TS28, knock-in reporter) PMID:24194600
- Mas1: (TS28, knock-in reporter) PMID:24194600
- Hoxa11: (TS21, RNA in situ) PMID:15618518
- Epb41l4b: (TS28, knock-in reporter) PMID:24194600
- Fndc3b (fibronectin type III domain containing 3B): (TS28, knock-in reporter) PMID:24194600
- Mmgt2: (TS28, knock-in reporter) PMID:24194600
- Rtn4ip1: (TS28, knock-in reporter) PMID:24194600
- Hapln1: (TS28, knock-in reporter) PMID:24194600
- Zfp830: (TS28, knock-in reporter) PMID:24194600
- Cops5: (TS21, RNA in situ) PMID:15618518
- Sorl1: (TS28, knock-in reporter) PMID:24194600
- Zfp821: (TS21, RNA in situ) PMID:15618518
- Pcdhg: (TS28, RNA in situ) PMID:19625505
- Tmem132a (transmembrane protein 132A): (TS28, knock-in reporter) PMID:24194600
- Tbx21 (T-box 21): (TS22, RNA in situ) PMID:12128215; (TS21, RNA in situ) PMID:15618518
- Pi4ka: (TS28, knock-in reporter) PMID:24194600
- Jam2: (TS28, knock-in reporter) PMID:24194600
- Zdhhc2 (zinc finger, DHHC domain containing 2): (TS21, RNA in situ) PMID:15618518; (TS23, RNA in situ) PMID:21267068
- Tmx2: (TS23, RNA in situ) PMID:21267068; (TS28, knock-in reporter) PMID:24194600
- Uhrf1: (TS21, RNA in situ) PMID:15618518
- Adgrv1 (adhesion G protein-coupled receptor V1): (TS28, knock-in reporter) PMID:24194600
- Ndufv1: (TS28, knock-in reporter) PMID:24194600
- Plin4: (TS28, knock-in reporter) PMID:24194600
- Rundc3a: (TS28, knock-in reporter) PMID:24194600
- Sdhc (succinate dehydrogenase complex, subunit C, integral membrane protein): (TS28, knock-in reporter) PMID:24194600
- Tfdp1 (transcription factor Dp 1): (TS21, RNA in situ) PMID:15618518
- Boc: (TS28, knock-in reporter) PMID:24194600; (TS21, RNA in situ) PMID:11891987
- Ntn4: (TS28, knock-in reporter) PMID:24194600
- Hdac10 (histone deacetylase 10): (TS28, knock-in reporter) PMID:24194600
- Olig1 (oligodendrocyte transcription factor 1): (TS24, RNA in situ) PMID:11748136; (TS21, RNA in situ) PMID:15618518
- Sap18: (TS21, RNA in situ) PMID:15618518
- Alk: (TS22, immunohistochemistry) PMID:16458083; (TS23, immunohistochemistry) PMID:16458083; 2 more
- Sox8: (TS22, knock-in reporter) PMID:11564878
- Kif1b: (TS28, knock-in reporter) PMID:24194600
- Myorg: (TS28, knock-in reporter) PMID:24194600
- Slc12a2: (TS21, RNA in situ) PMID:16814616
- Eri3 (exoribonuclease 3): (TS28, knock-in reporter) PMID:24194600
- Arnt: (TS21, RNA in situ) PMID:12502753
- Arid3b: (TS21, RNA in situ) PMID:15618518
- Adh5: (TS28, knock-in reporter) PMID:24194600
- Tjp1: (TS21, immunohistochemistry) PMID:8201022
- Zfyve21: (TS28, knock-in reporter) PMID:24194600
- Fbxw9: (TS28, knock-in reporter) PMID:24194600
- Ypel3: (TS28, knock-in reporter) PMID:24194600
- Prpf18 (pre-mRNA processing factor 18): (TS28, knock-in reporter) PMID:24194600
- Pank3: (TS28, knock-in reporter) PMID:24194600
- Dleu7 (deleted in lymphocytic leukemia, 7): (TS28, knock-in reporter) PMID:24194600
- Lrp1: (TS28, knock-in reporter) PMID:24194600
- Skp1: (TS21, RNA in situ) PMID:15618518
- Mcam: (TS28, knock-in reporter) PMID:24194600
- Sdc4: (TS28, knock-in reporter) PMID:24194600
- Atp5mk: (TS28, knock-in reporter) PMID:24194600
- Plxna1: (TS22, RNA in situ) PMID:15661641; (TS21, RNA in situ) PMID:15618518
- Zfp319 (zinc finger protein 319): (TS21, RNA in situ) PMID:15618518
- Plekha3: (TS28, knock-in reporter) PMID:24194600
- Gbx2: (TS21, RNA in situ) PMID:15618518
- Cib1: (TS28, knock-in reporter) PMID:24194600
- Arhgef10 (Rho guanine nucleotide exchange factor 10): (TS28, knock-in reporter) PMID:24194600
- Th: (TS23, RNA in situ) PMID:21267068
- Caskin1: (TS28, knock-in reporter) PMID:24194600
- Gli3: (TS21, RNA in situ) PMID:1289066
- Kcnk18: (TS28, knock-in reporter) PMID:24194600
- Kcnj9: (TS28, knock-in reporter) PMID:24194600
- Zfp334: (TS28, knock-in reporter) PMID:24194600
- Cox15: (TS28, knock-in reporter) PMID:24194600
- Epyc: (TS23, RNA in situ) PMID:21267068
- Acvr2b: (TS21, RNA in situ) PMID:7821227
- Gpr183: (TS28, knock-in reporter) PMID:24194600
- Snapc1: (TS28, knock-in reporter) PMID:24194600
- Zcchc14: (TS21, RNA in situ) PMID:15618518
- Trappc2: (TS28, knock-in reporter) PMID:24194600
- Cacna1i: (TS28, knock-in reporter) PMID:24194600
- Cep97: (TS28, knock-in reporter) PMID:24194600
- Celf6 (CUGBP, Elav-like family member 6): (TS28, knock-in reporter) PMID:24194600
- Rabac1: (TS28, knock-in reporter) PMID:24194600
- Sirt3: (TS28, knock-in reporter) PMID:24194600
- Smarca4: (TS21, RNA in situ) PMID:15618518
- Nrp2: (TS28, knock-in reporter) PMID:16307607
- Uchl1: (TS28, knock-in reporter) PMID:24194600
- Dmrta1: (TS21, RNA in situ) PMID:15618518
- Acap1: (TS28, knock-in reporter) PMID:24194600
- Ap1ar: (TS28, knock-in reporter) PMID:24194600
- Wnt5b: (TS28, knock-in reporter) PMID:24194600
- Ptpru: (TS28, knock-in reporter) PMID:24194600
- Phc1: (TS21, RNA in situ) PMID:15618518
- Smim8: (TS28, knock-in reporter) PMID:24194600
- Pkn1: (TS28, knock-in reporter) PMID:24194600
- Fbxl20: (TS28, knock-in reporter) PMID:24194600
- Hoxd3: (TS21, RNA in situ) PMID:15618518
- Slfn1: (TS28, knock-in reporter) PMID:24194600
- Sacm1l: (TS28, knock-in reporter) PMID:24194600
- Elfn2: (TS28, knock-in reporter) PMID:24194600
- Sfxn1: (TS28, knock-in reporter) PMID:24194600
- Ppfia2: (TS28, knock-in reporter) PMID:24194600
- Borcs8: (TS28, knock-in reporter) PMID:24194600
- Tiprl: (TS28, knock-in reporter) PMID:24194600
- Gdf11: (TS28, knock-in reporter) PMID:24194600
- Slc1a2: (TS25, RNA in situ) PMID:8601800; (TS26, RNA in situ) PMID:8601800; 1 more
- Stk40: (TS23, RNA in situ) PMID:15893606
- Gclc: (TS24, RNA in situ) PMID:11933164
- Kcnc2 (potassium voltage gated channel, Shaw-related subfamily, member 2): (TS28, knock-in reporter) PMID:24194600
- Chrnb2: (TS28, knock-in reporter) PMID:24194600
- Fxn: (TS24, RNA in situ) PMID:9331900
- Neo1: (TS23, RNA in situ) PMID:9264410; (TS25, RNA in situ) PMID:9441666; 1 more
- Phip: (TS21, RNA in situ) PMID:15618518
- Ctdspl: (TS28, knock-in reporter) PMID:24194600
- Zik1: (TS21, RNA in situ) PMID:15618518
- Pard6a: (TS28, knock-in reporter) PMID:24194600
- Pax4: (TS21, RNA in situ) PMID:15618518
- Gnao1: (TS28, knock-in reporter) PMID:24194600
- Tfap4: (TS21, RNA in situ) PMID:15618518
- Plpp6: (TS28, knock-in reporter) PMID:24194600
- Ednra: (TS28, knock-in reporter) PMID:24194600
- Elk3: (TS21, RNA in situ) PMID:15618518
- Rilpl2: (TS28, knock-in reporter) PMID:24194600
- Kdm4b: (TS21, RNA in situ) PMID:15618518
- Bltp1: (TS28, knock-in reporter) PMID:24194600

Structure: olfactory lobe
Identifier: EMAPA:17778
Parent terms: part of telencephalon
Child terms with annotated genes: olfactory cortex (2095); main olfactory bulb (3780); accessory olfactory bulb (58); accessory olfactory bulb anlage (16)
